Organism: Arabidopsis thaliana
Source: Plant Cistrome DAP-seq (O'Malley et al. 2016) (part 1 of 2)
Assay: DAP-seq on native, methylated leaf genomic DNA
Peaks: 18456
Target rule: peak summit from 1,000 bp upstream to 200 bp downstream of the gene start

Genes with a peak near their start (5681):
2-Cys Prx B, 2A6, 3xHMG-box2, 5PTase12, 5PTASE13, A/N-InvD, A/N-InvF, A7, AAC3, AAE14, AAE15, AAE18, AAE5, AAO3, AAP1, AAP6, AAT1, ABCA9, ABCB11, ABCB12, ABCB17, ABCB18, ABCB21, ABCB24, ABCB27,
ABCB4, ABCC11, ABCC7, ABCD1, ABCE1, ABCE2, ABCE3, ABCF1, ABCG16, ABCG21, ABCG24, ABCG25, ABCG27, ABCG28, ABCG42, ABCI13, ABCI19, ABCI21, ABI5, ABIL1, ABO3, ABO5, ABR1, ACA.l, ACA1,
ACA2, ACA5, ACA7, ACBP2, ACD2, ACD32.1, ACD6, ACHT3, ACHT4, ACLA-1, ACLA-3, ACO1, ACR7, ACS12, ACS2, ACS5, ACS7, ACT11, ACT2, ACX1, ACX2, ACX5, ACYB-2, ADF11, ADF4,
ADK1, ADR1, ADSS, ADT1, ADT5, AFB4, AFO, AFR, AGB1, AGD4, AGD5, AGF1, AGL105, AGL15, AGL48, AGL51, AGL57, AGL66, AGL71, AGL81, AGL91, AGL94, AGL97, AGO1, AGO4,
AGO5, AGP1, AGP11, AGP12, AGP16, AGP27, AGP4, AGP6, AGT2, AHBP-1B, AHP5, AIRP1, AK-HSDH I, AKN2, AKR4C10, AKRP, AL3, ALA2, AlaAT1, ALAAT2, ALD1, ALDH22A1, ALDH3H1, ALDH5F1, ALG10,
ALIS1, ALPHA DOX2, alpha-ADR, ALPHA-VPE, AMSH1, AMT1;1, AMY1, AMY2, AMY3, AN, ANK, ANK1, ANL2, ANN5, ANNAT8, ANT, ANX1, ANX2, AO, AOC3, AOX1A, AP2, AP4.3A, APC3, APE1,
APEM9, APG1, APG12B, APG3, APG7, APG9, APK1A, APK2B, APL1, APM1, APO1, APO3, APR2, APR3, APRR6, APS2, APS3, APT1, APTX, APX1, APX3, AR781, ARD3, ARF3, ARF8,
ARFA1E, ARI12, ARLA1B, ARO4, ARP2, ARPC1A, ArRABA1h, ASA1, ASB1, ASG3, ASG7, ASL1, ASML2, ASP4, ASPGB1, ASY3, At17.1, AT1G01100, AT1G01115, AT1G01170, AT1G01180, AT1G01225, AT1G01230, AT1G01260, AT1G01300,
AT1G01350, AT1G01440, AT1G01448, AT1G01471, AT1G01540, AT1G01630, AT1G01660, AT1G01670, AT1G01770, AT1G01800, AT1G01970, AT1G02020, AT1G02040, AT1G02210, AT1G02260, AT1G02360, AT1G02405, AT1G02410, AT1G02475, AT1G02490, AT1G02590, AT1G02650, AT1G02740, AT1G02750, AT1G02760,
AT1G02770, AT1G03030, AT1G03040, AT1G03050, AT1G03106, AT1G03200, AT1G03210, AT1G03220, AT1G03290, AT1G03370, AT1G03400, AT1G03510, AT1G03610, AT1G03660, AT1G03730, AT1G03740, AT1G04000, AT1G04030, AT1G04171, AT1G04290, AT1G04330, AT1G04360, AT1G04390, AT1G04420, AT1G04500,
AT1G04501, AT1G04540, AT1G04555, AT1G04645, AT1G04778, AT1G04910, AT1G04990, AT1G05020, AT1G05060, AT1G05085, AT1G05170, AT1G05330, AT1G05450, AT1G05510, AT1G05575, AT1G05577, AT1G05675, AT1G05700, AT1G05730, AT1G05805, AT1G05840, AT1G05860, AT1G05894, AT1G05930, AT1G05950,
AT1G05960, AT1G06002, AT1G06020, AT1G06135, AT1G06137, AT1G06170, AT1G06240, AT1G06320, AT1G06330, AT1G06480, AT1G06540, AT1G06650, AT1G06700, AT1G06840, AT1G06923, AT1G06980, AT1G07025, AT1G07160, AT1G07170, AT1G07175, AT1G07310, AT1G07330, AT1G07380, AT1G07470, AT1G07473,
AT1G07476, AT1G07520, AT1G07580, AT1G07700, AT1G07885, AT1G08165, AT1G08210, AT1G08270, AT1G08280, AT1G08310, AT1G08340, AT1G08350, AT1G08360, AT1G08410, AT1G08440, AT1G08845, AT1G09195, AT1G09220, AT1G09290, AT1G09300, AT1G09370, AT1G09410, AT1G09421, AT1G09520, AT1G09575,
AT1G09645, AT1G09680, AT1G09870, AT1G10040, AT1G10050, AT1G10180, AT1G10300, AT1G10340, AT1G10400, AT1G10417, AT1G10490, AT1G10586, AT1G10610, AT1G10745, AT1G10800, AT1G10810, AT1G10850, AT1G10900, AT1G10990, AT1G11040, AT1G11050, AT1G11112, AT1G11120, AT1G11170, AT1G11185,
AT1G11200, AT1G11300, AT1G11320, AT1G11330, AT1G11370, AT1G11440, AT1G11470, AT1G11572, AT1G11730, AT1G11785, AT1G11920, AT1G11925, AT1G11930, AT1G11990, AT1G12010, AT1G12030, AT1G12070, AT1G12150, AT1G12160, AT1G12250, AT1G12380, AT1G12411, AT1G12451, AT1G12510, AT1G12530,
AT1G12650, AT1G12760, AT1G12850, AT1G12938, AT1G12990, AT1G13000, AT1G13010, AT1G13310, AT1G13380, AT1G13470, AT1G13480, AT1G13485, AT1G13510, AT1G13520, AT1G13540, AT1G13550, AT1G13605, AT1G13680, AT1G13750, AT1G13830, AT1G14010, AT1G14020, AT1G14200, AT1G14205, AT1G14240,
AT1G14260, AT1G14390, AT1G14549, AT1G14550, AT1G14600, AT1G14640, AT1G14650, AT1G14688, AT1G14820, AT1G15030, AT1G15060, AT1G15230, AT1G15250, AT1G15350, AT1G15450, AT1G15530, AT1G15540, AT1G15610, AT1G15650, AT1G15670, AT1G15757, AT1G15760, AT1G15770, AT1G15790, AT1G15800,
AT1G15810, AT1G15825, AT1G15830, AT1G15885, AT1G15890, AT1G16100, AT1G16260, AT1G16270, AT1G16430, AT1G16670, AT1G16690, AT1G16700, AT1G16740, AT1G16830, AT1G16850, AT1G17010, AT1G17147, AT1G17150, AT1G17160, AT1G17285, AT1G17330, AT1G17450, AT1G17520, AT1G17600, AT1G17610,
AT1G17640, AT1G17830, AT1G17850, AT1G17860, AT1G18265, AT1G18290, AT1G18320, AT1G18382, AT1G18485, AT1G18680, AT1G18720, AT1G18740, AT1G18980, AT1G19010, AT1G19020, AT1G19025, AT1G19115, AT1G19200, AT1G19210, AT1G19240, AT1G19380, AT1G19390, AT1G19400, AT1G19470, AT1G19835,
AT1G19840, AT1G19860, AT1G19970, AT1G20015, AT1G20070, AT1G20120, AT1G20150, AT1G20210, AT1G20310, AT1G20380, AT1G20410, AT1G20515, AT1G20670, AT1G20770, AT1G20790, AT1G20920, AT1G20950, AT1G21000, AT1G21280, AT1G21326, AT1G21520, AT1G21529, AT1G21651, AT1G21730, AT1G21770,
AT1G21928, AT1G21990, AT1G22080, AT1G22200, AT1G22403, AT1G22460, AT1G22480, AT1G22550, AT1G22570, AT1G22651, AT1G22810, AT1G22960, AT1G22980, AT1G23000, AT1G23030, AT1G23110, AT1G23120, AT1G23201, AT1G23205, AT1G23330, AT1G23350, AT1G23510, AT1G23710, AT1G23720, AT1G23750,
AT1G23780, AT1G23790, AT1G23830, AT1G23840, AT1G23910, AT1G24159, AT1G24200, AT1G24230, AT1G24240, AT1G24330, AT1G24420, AT1G24440, AT1G24480, AT1G24485, AT1G25375, AT1G25390, AT1G25422, AT1G26090, AT1G26100, AT1G26130, AT1G26200, AT1G26270, AT1G26300, AT1G26330, AT1G26380,
AT1G26390, AT1G26410, AT1G26420, AT1G26430, AT1G26470, AT1G26510, AT1G26515, AT1G26530, AT1G26650, AT1G26660, AT1G26665, AT1G26690, AT1G26720, AT1G26771, AT1G26773, AT1G26930, AT1G26940, AT1G27008, AT1G27060, AT1G27180, AT1G27330, AT1G27350, AT1G27410, AT1G27520, AT1G27580,
AT1G27590, AT1G27690, AT1G27695, AT1G27890, AT1G27900, AT1G27990, AT1G28020, AT1G28030, AT1G28250, AT1G28260, AT1G28280, AT1G28306, AT1G28307, AT1G28375, AT1G28390, AT1G28720, AT1G28800, AT1G28810, AT1G28830, AT1G28840, AT1G28930, AT1G28940, AT1G28950, AT1G29000, AT1G29090,
AT1G29240, AT1G29350, AT1G29357, AT1G29430, AT1G29540, AT1G29560, AT1G29670, AT1G29740, AT1G29850, AT1G30020, AT1G30080, AT1G30290, AT1G30430, AT1G30515, AT1G30540, AT1G30580, AT1G30600, AT1G30630, AT1G30660, AT1G30700, AT1G30720, AT1G30730, AT1G30750, AT1G30780, AT1G30860,
AT1G30920, AT1G30925, AT1G30930, AT1G31080, AT1G31163, AT1G31175, AT1G31220, AT1G31240, AT1G31310, AT1G31390, AT1G31430, AT1G31620, AT1G31690, AT1G32220, AT1G32375, AT1G32410, AT1G32430, AT1G32470, AT1G32720, AT1G32950, AT1G33020, AT1G33170, AT1G33220, AT1G33270, AT1G33320,
AT1G33340, AT1G33420, AT1G33475, AT1G33590, AT1G33600, AT1G33610, AT1G33612, AT1G33640, AT1G33680, AT1G33880, AT1G33970, AT1G34042, AT1G34270, AT1G34280, AT1G34320, AT1G34420, AT1G34470, AT1G34560, AT1G34750, AT1G35340, AT1G35430, AT1G35435, AT1G35537, AT1G35545, AT1G36622,
AT1G36640, AT1G36970, AT1G42190, AT1G42980, AT1G43171, AT1G43580, AT1G43600, AT1G43680, AT1G43810, AT1G44050, AT1G44094, AT1G44180, AT1G44740, AT1G44760, AT1G44780, AT1G45229, AT1G45236, AT1G45238, AT1G45240, AT1G45242, AT1G45244, AT1G45246, AT1G47370, AT1G47395, AT1G47400,
AT1G47530, AT1G47830, AT1G47885, AT1G47980, AT1G48120, AT1G48170, AT1G48200, AT1G48210, AT1G48280, AT1G48490, AT1G48640, AT1G48770, AT1G48780, AT1G48830, AT1G48840, AT1G48950, AT1G48970, AT1G49000, AT1G49020, AT1G49030, AT1G49032, AT1G49050, AT1G49140, AT1G49150, AT1G49170,
AT1G49200, AT1G49290, AT1G49390, AT1G49450, AT1G49490, AT1G49570, AT1G49800, AT1G49870, AT1G49900, AT1G50180, AT1G50325, AT1G50390, AT1G50400, AT1G50440, AT1G50570, AT1G50580, AT1G50659, AT1G50680, AT1G50690, AT1G50691, AT1G50740, AT1G50790, AT1G50820, AT1G50830, AT1G50890,
AT1G50954, AT1G50980, AT1G51250, AT1G51300, AT1G51350, AT1G51370, AT1G51380, AT1G51400, AT1G51480, AT1G51520, AT1G51540, AT1G51645, AT1G51670, AT1G51730, AT1G51790, AT1G51805, AT1G51820, AT1G51823, AT1G51850, AT1G51860, AT1G51890, AT1G51970, AT1G52050, AT1G52130, AT1G52170,
AT1G52191, AT1G52200, AT1G52325, AT1G52415, AT1G52530, AT1G52560, AT1G52720, AT1G52730, AT1G52780, AT1G52900, AT1G52910, AT1G52930, AT1G53060, AT1G53110, AT1G53120, AT1G53163, AT1G53350, AT1G53360, AT1G53366, AT1G53370, AT1G53620, AT1G53635, AT1G53645, AT1G53710, AT1G53770,
AT1G53815, AT1G53930, AT1G53935, AT1G53950, AT1G53970, AT1G53980, AT1G54215, AT1G54230, AT1G54240, AT1G54355, AT1G54440, AT1G54445, AT1G54450, AT1G54460, AT1G54500, AT1G54520, AT1G54650, AT1G54700, AT1G55045, AT1G55205, AT1G55210, AT1G55450, AT1G55460, AT1G55535, AT1G55550,
AT1G55615, AT1G55630, AT1G55690, AT1G55700, AT1G55750, AT1G55800, AT1G55830, AT1G55840, AT1G55928, AT1G55980, AT1G56060, AT1G56085, AT1G56120, AT1G56140, AT1G56180, AT1G56270, AT1G56310, AT1G56385, AT1G56400, AT1G56460, AT1G56500, AT1G56540, AT1G56553, AT1G56660, AT1G56730,
AT1G57590, AT1G57670, AT1G57690, AT1G57700, AT1G57720, AT1G57790, AT1G57906, AT1G58070, AT1G58225, AT1G58230, AT1G59570, AT1G59710, AT1G59865, AT1G59910, AT1G60370, AT1G60380, AT1G60420, AT1G60545, AT1G60560, AT1G60570, AT1G60630, AT1G60640, AT1G60783, AT1G60830, AT1G60900,
AT1G60970, AT1G61080, AT1G61100, AT1G61105, AT1G61150, AT1G61170, AT1G61320, AT1G61370, AT1G61400, AT1G61420, AT1G61430, AT1G61440, AT1G61450, AT1G61460, AT1G61470, AT1G61475, AT1G61480, AT1G61490, AT1G61610, AT1G61620, AT1G61710, AT1G61980, AT1G62085, AT1G62130, AT1G62150,
AT1G62181, AT1G62250, AT1G62270, AT1G62301, AT1G62760, AT1G62780, AT1G62790, AT1G62850, AT1G62920, AT1G63080, AT1G63130, AT1G63640, AT1G63660, AT1G63730, AT1G63740, AT1G63750, AT1G63820, AT1G63830, AT1G63840, AT1G63860, AT1G64010, AT1G64050, AT1G64310, AT1G64380, AT1G64385,
AT1G64500, AT1G64583, AT1G64625, AT1G64700, AT1G64710, AT1G64830, AT1G64840, AT1G64910, AT1G65010, AT1G65070, AT1G65080, AT1G65150, AT1G65160, AT1G65170, AT1G65190, AT1G65481, AT1G65483, AT1G65484, AT1G65486, AT1G65500, AT1G65510, AT1G65541, AT1G65550, AT1G65570, AT1G65690,
AT1G65720, AT1G65845, AT1G65850, AT1G66080, AT1G66090, AT1G66110, AT1G66190, AT1G66360, AT1G66530, AT1G66650, AT1G66780, AT1G66830, AT1G66910, AT1G67000, AT1G67050, AT1G67060, AT1G67120, AT1G67180, AT1G67270, AT1G67310, AT1G67410, AT1G67540, AT1G67590, AT1G67620, AT1G67635,
AT1G67680, AT1G67690, AT1G67855, AT1G67870, AT1G67910, AT1G67920, AT1G67930, AT1G68180, AT1G68330, AT1G68400, AT1G68430, AT1G68470, AT1G68585, AT1G68650, AT1G68680, AT1G68872, AT1G68907, AT1G68940, AT1G68945, AT1G69000, AT1G69030, AT1G69050, AT1G69290, AT1G69300, AT1G69330,
AT1G69340, AT1G69350, AT1G69470, AT1G69510, AT1G69550, AT1G69570, AT1G69660, AT1G69710, AT1G69790, AT1G69980, AT1G70100, AT1G70110, AT1G70120, AT1G70209, AT1G70250, AT1G70340, AT1G70420, AT1G70590, AT1G70650, AT1G70740, AT1G70810, AT1G70949, AT1G71080, AT1G71140, AT1G71170,
AT1G71280, AT1G71290, AT1G71500, AT1G71530, AT1G71691, AT1G71730, AT1G71740, AT1G72020, AT1G72030, AT1G72060, AT1G72100, AT1G72110, AT1G72120, AT1G72125, AT1G72141, AT1G72190, AT1G72240, AT1G72290, AT1G72460, AT1G72580, AT1G72645, AT1G72860, AT1G72870, AT1G72880, AT1G73020,
AT1G73160, AT1G73200, AT1G73320, AT1G73430, AT1G73655, AT1G73740, AT1G73810, AT1G73875, AT1G73885, AT1G73930, AT1G73970, AT1G73980, AT1G74070, AT1G74088, AT1G74140, AT1G74220, AT1G74270, AT1G74280, AT1G74300, AT1G74360, AT1G74370, AT1G74440, AT1G74610, AT1G74620, AT1G74640,
AT1G74680, AT1G74750, AT1G74770, AT1G74780, AT1G74790, AT1G74840, AT1G74870, AT1G74929, AT1G74940, AT1G75140, AT1G75163, AT1G75170, AT1G75200, AT1G75210, AT1G75230, AT1G75360, AT1G75510, AT1G75550, AT1G75670, AT1G75710, AT1G75860, AT1G75870, AT1G75900, AT1G76070, AT1G76120,
AT1G76140, AT1G76380, AT1G76400, AT1G76405, AT1G76440, AT1G76450, AT1G76470, AT1G76580, AT1G76600, AT1G76610, AT1G76640, AT1G76670, AT1G76780, AT1G76810, AT1G76820, AT1G76840, AT1G76970, AT1G77138, AT1G77170, AT1G77290, AT1G77550, AT1G77560, AT1G77570, AT1G77655, AT1G77746,
AT1G77765, AT1G77810, AT1G77815, AT1G77930, AT1G77932, AT1G77992, AT1G78070, AT1G78110, AT1G78140, AT1G78150, AT1G78180, AT1G78190, AT1G78250, AT1G78410, AT1G78550, AT1G78560, AT1G78750, AT1G78780, AT1G78810, AT1G78830, AT1G78850, AT1G78922, AT1G79130, AT1G79570, AT1G79620,
AT1G79870, AT1G79915, AT1G79950, AT1G80450, AT1G80470, AT1G80520, AT1G80810, AT1G80831, AT2G01008, AT2G01023, AT2G01060, AT2G01070, AT2G01560, AT2G01680, AT2G01720, AT2G01740, AT2G01818, AT2G02060, AT2G02103, AT2G02400, AT2G02410, AT2G02440, AT2G02498, AT2G02510, AT2G02550,
AT2G02610, AT2G03000, AT2G03020, AT2G03140, AT2G03240, AT2G03250, AT2G03330, AT2G03380, AT2G03390, AT2G03565, AT2G03821, AT2G03850, AT2G03955, AT2G04070, AT2G04100, AT2G04378, AT2G04390, AT2G04500, AT2G04680, AT2G04690, AT2G04740, AT2G04845, AT2G04860, AT2G05140, AT2G05320,
AT2G05330, AT2G05420, AT2G05752, AT2G05755, AT2G05910, AT2G05995, AT2G06025, AT2G07020, AT2G07180, AT2G08986, AT2G10014, AT2G10931, AT2G11891, AT2G11910, AT2G13273, AT2G13550, AT2G13665, AT2G14206, AT2G14290, AT2G14635, AT2G14878, AT2G15025, AT2G15170, AT2G15292, AT2G15327,
AT2G15340, AT2G15555, AT2G15640, AT2G15780, AT2G15830, AT2G15860, AT2G16220, AT2G16530, AT2G16580, AT2G16594, AT2G16595, AT2G16990, AT2G17000, AT2G17036, AT2G17043, AT2G17060, AT2G17525, AT2G17695, AT2G17723, AT2G17740, AT2G17760, AT2G17972, AT2G18070, AT2G18140, AT2G18150,
AT2G18162, AT2G18200, AT2G18240, AT2G18245, AT2G18420, AT2G18480, AT2G18540, AT2G18680, AT2G18690, AT2G18910, AT2G18970, AT2G19010, AT2G19080, AT2G19090, AT2G19120, AT2G19130, AT2G19210, AT2G19240, AT2G19530, AT2G19870, AT2G19880, AT2G19910, AT2G20350, AT2G20500, AT2G20562,
AT2G20780, AT2G20784, AT2G20805, AT2G20830, AT2G20835, AT2G20870, AT2G20930, AT2G20940, AT2G20950, AT2G21010, AT2G21030, AT2G21040, AT2G21230, AT2G21237, AT2G21350, AT2G21360, AT2G21430, AT2G21480, AT2G21550, AT2G21820, AT2G21830, AT2G21840, AT2G21850, AT2G22230, AT2G22280,
AT2G22340, AT2G22345, AT2G22425, AT2G22520, AT2G22690, AT2G22795, AT2G23160, AT2G23171, AT2G23200, AT2G23230, AT2G23270, AT2G23300, AT2G23321, AT2G23450, AT2G23520, AT2G23830, AT2G23890, AT2G23985, AT2G24130, AT2G24140, AT2G24250, AT2G24300, AT2G24395, AT2G24460, AT2G24550,
AT2G24600, AT2G24620, AT2G24645, AT2G24693, AT2G24830, AT2G25200, AT2G25250, AT2G25260, AT2G25355, AT2G25482, AT2G25625, AT2G25870, AT2G25910, AT2G26050, AT2G26190, AT2G26240, AT2G26267, AT2G26270, AT2G26380, AT2G26390, AT2G26450, AT2G26470, AT2G27080, AT2G27320, AT2G27330,
AT2G27410, AT2G27420, AT2G27580, AT2G27590, AT2G27660, AT2G27720, AT2G28120, AT2G28200, AT2G28270, AT2G28310, AT2G28390, AT2G28400, AT2G28450, AT2G28507, AT2G28540, AT2G28570, AT2G28605, AT2G28755, AT2G28770, AT2G28870, AT2G28940, AT2G28970, AT2G28990, AT2G29065, AT2G29150,
AT2G29220, AT2G29250, AT2G29260, AT2G29263, AT2G29290, AT2G29310, AT2G29340, AT2G29520, AT2G29620, AT2G29790, AT2G29995, AT2G30000, AT2G30060, AT2G30100, AT2G30180, AT2G30350, AT2G30430, AT2G30505, AT2G30630, AT2G30660, AT2G30984, AT2G31010, AT2G31090, AT2G31100, AT2G31141,
AT2G31150, AT2G31210, AT2G31345, AT2G31410, AT2G31420, AT2G31425, AT2G31432, AT2G31480, AT2G31490, AT2G31725, AT2G31730, AT2G31790, AT2G31800, AT2G31810, AT2G31862, AT2G31945, AT2G31981, AT2G32030, AT2G32090, AT2G32110, AT2G32140, AT2G32220, AT2G32295, AT2G32340, AT2G32360,
AT2G32450, AT2G32580, AT2G32600, AT2G32630, AT2G33006, AT2G33010, AT2G33140, AT2G33170, AT2G33200, AT2G33260, AT2G33350, AT2G33550, AT2G33585, AT2G33630, AT2G33640, AT2G33780, AT2G33847, AT2G33850, AT2G33855, AT2G33890, AT2G33900, AT2G33910, AT2G33930, AT2G33940, AT2G33960,
AT2G34185, AT2G34186, AT2G34190, AT2G34224, AT2G34230, AT2G34240, AT2G34330, AT2G34510, AT2G34730, AT2G34810, AT2G34820, AT2G34930, AT2G34950, AT2G35030, AT2G35208, AT2G35215, AT2G35380, AT2G35390, AT2G35410, AT2G35615, AT2G35640, AT2G35658, AT2G35680, AT2G35790, AT2G35795,
AT2G35820, AT2G35830, AT2G35880, AT2G35910, AT2G36053, AT2G36330, AT2G36410, AT2G36430, AT2G36440, AT2G36550, AT2G36690, AT2G36895, AT2G36950, AT2G37150, AT2G37160, AT2G37220, AT2G37310, AT2G37440, AT2G37600, AT2G37670, AT2G37680, AT2G37700, AT2G37730, AT2G37750, AT2G37780,
AT2G37800, AT2G37820, AT2G37880, AT2G37975, AT2G38152, AT2G38255, AT2G38550, AT2G38790, AT2G38823, AT2G38870, AT2G38900, AT2G39040, AT2G39160, AT2G39170, AT2G39210, AT2G39260, AT2G39270, AT2G39390, AT2G39400, AT2G39430, AT2G39445, AT2G39530, AT2G39540, AT2G39580, AT2G39590,
AT2G39600, AT2G39640, AT2G39650, AT2G39710, AT2G39850, AT2G39851, AT2G39980, AT2G40010, AT2G40020, AT2G40085, AT2G40113, AT2G40130, AT2G40205, AT2G40310, AT2G40440, AT2G40520, AT2G40600, AT2G40760, AT2G40765, AT2G40920, AT2G41020, AT2G41050, AT2G41060, AT2G41160, AT2G41170,
AT2G41178, AT2G41360, AT2G41470, AT2G41550, AT2G41600, AT2G41640, AT2G41750, AT2G41790, AT2G41835, AT2G41910, AT2G41945, AT2G41950, AT2G41970, AT2G41980, AT2G41990, AT2G42005, AT2G42020, AT2G42060, AT2G42110, AT2G42170, AT2G42230, AT2G42240, AT2G42270, AT2G42290, AT2G42310,
AT2G42320, AT2G42370, AT2G42390, AT2G42650, AT2G42660, AT2G42690, AT2G42700, AT2G42730, AT2G42750, AT2G42770, AT2G42780, AT2G42835, AT2G42860, AT2G42900, AT2G42940, AT2G42950, AT2G42955, AT2G42980, AT2G43137, AT2G43138, AT2G43140, AT2G43280, AT2G43390, AT2G43490, AT2G43590,
AT2G43610, AT2G43620, AT2G43630, AT2G43690, AT2G43760, AT2G43780, AT2G43850, AT2G43890, AT2G44020, AT2G44030, AT2G44040, AT2G44090, AT2G44198, AT2G44200, AT2G44380, AT2G44390, AT2G44400, AT2G44430, AT2G44525, AT2G44580, AT2G44600, AT2G44670, AT2G44770, AT2G44820, AT2G45010,
AT2G45023, AT2G45040, AT2G45120, AT2G45260, AT2G45320, AT2G45406, AT2G45434, AT2G45540, AT2G45620, AT2G45730, AT2G45750, AT2G45850, AT2G45920, AT2G45940, AT2G46100, AT2G46150, AT2G46160, AT2G46170, AT2G46375, AT2G46380, AT2G46493, AT2G46494, AT2G46495, AT2G46535, AT2G46560,
AT2G46567, AT2G46620, AT2G46662, AT2G46690, AT2G46735, AT2G46850, AT2G46915, AT2G46930, AT2G47115, AT2G47200, AT2G47210, AT2G47250, AT2G47380, AT2G47550, AT2G47630, AT2G47680, AT2G47690, AT2G48000, AT2G48060, AT3G01060, AT3G01142, AT3G01160, AT3G01170, AT3G01210, AT3G01230,
AT3G01311, AT3G01326, AT3G01327, AT3G01329, AT3G01331, AT3G01400, AT3G01513, AT3G01620, AT3G01630, AT3G01730, AT3G01740, AT3G01760, AT3G01820, AT3G01830, AT3G01880, AT3G01890, AT3G01920, AT3G01960, AT3G01961, AT3G02010, AT3G02080, AT3G02250, AT3G02420, AT3G02430, AT3G02590,
AT3G02710, AT3G02790, AT3G02840, AT3G02900, AT3G02960, AT3G03000, AT3G03570, AT3G03590, AT3G03610, AT3G03670, AT3G03680, AT3G03790, AT3G03826, AT3G03828, AT3G03845, AT3G03847, AT3G03870, AT3G03920, AT3G03930, AT3G03990, AT3G04180, AT3G04220, AT3G04250, AT3G04300, AT3G04330,
AT3G04350, AT3G04360, AT3G04480, AT3G04485, AT3G04590, AT3G04600, AT3G04700, AT3G04721, AT3G04732, AT3G04760, AT3G04780, AT3G04854, AT3G04860, AT3G04900, AT3G04903, AT3G04970, AT3G05150, AT3G05160, AT3G05230, AT3G05300, AT3G05350, AT3G05390, AT3G05400, AT3G05540, AT3G05545,
AT3G05550, AT3G05560, AT3G05610, AT3G05685, AT3G05700, AT3G06019, AT3G06040, AT3G06070, AT3G06142, AT3G06170, AT3G06210, AT3G06240, AT3G06520, AT3G06530, AT3G06570, AT3G06630, AT3G06750, AT3G06895, AT3G06920, AT3G07030, AT3G07055, AT3G07080, AT3G07190, AT3G07195, AT3G07200,
AT3G07250, AT3G07260, AT3G07340, AT3G07425, AT3G07440, AT3G07500, AT3G07510, AT3G07540, AT3G07580, AT3G07590, AT3G07600, AT3G07820, AT3G08490, AT3G08505, AT3G08600, AT3G08610, AT3G08620, AT3G08630, AT3G08636, AT3G08762, AT3G08870, AT3G08880, AT3G09000, AT3G09030, AT3G09040,
AT3G09050, AT3G09060, AT3G09100, AT3G09130, AT3G09140, AT3G09310, AT3G09410, AT3G09430, AT3G09470, AT3G09505, AT3G09510, AT3G09570, AT3G09580, AT3G09585, AT3G09590, AT3G09830, AT3G09960, AT3G09970, AT3G10020, AT3G10080, AT3G10090, AT3G10250, AT3G10260, AT3G10310, AT3G10330,
AT3G10430, AT3G10460, AT3G10470, AT3G10585, AT3G10630, AT3G10720, AT3G10910, AT3G10912, AT3G10986, AT3G11180, AT3G11250, AT3G11420, AT3G11450, AT3G11510, AT3G11640, AT3G11740, AT3G11825, AT3G12030, AT3G12040, AT3G12100, AT3G12150, AT3G12350, AT3G12460, AT3G12502, AT3G12620,
AT3G12710, AT3G12835, AT3G12910, AT3G12950, AT3G13030, AT3G13061, AT3G13062, AT3G13140, AT3G13160, AT3G13226, AT3G13335, AT3G13432, AT3G13433, AT3G13437, AT3G13440, AT3G13500, AT3G13560, AT3G13594, AT3G13600, AT3G13650, AT3G13662, AT3G13672, AT3G13770, AT3G13800, AT3G13880,
AT3G13950, AT3G14030, AT3G14075, AT3G14140, AT3G14320, AT3G14330, AT3G14340, AT3G14430, AT3G14460, AT3G14470, AT3G14580, AT3G14740, AT3G14880, AT3G15110, AT3G15120, AT3G15130, AT3G15200, AT3G15220, AT3G15240, AT3G15250, AT3G15251, AT3G15357, AT3G15358, AT3G15430, AT3G15450,
AT3G15480, AT3G15518, AT3G15548, AT3G15550, AT3G15604, AT3G15700, AT3G15710, AT3G15800, AT3G15910, AT3G16117, AT3G16120, AT3G16175, AT3G16180, AT3G16190, AT3G16300, AT3G16552, AT3G16555, AT3G16560, AT3G16565, AT3G16660, AT3G16700, AT3G16712, AT3G16740, AT3G16930, AT3G16940,
AT3G16990, AT3G17080, AT3G17120, AT3G17140, AT3G17150, AT3G17152, AT3G17160, AT3G17225, AT3G17261, AT3G17270, AT3G17410, AT3G17460, AT3G17530, AT3G17626, AT3G17770, AT3G17780, AT3G17850, AT3G17920, AT3G18170, AT3G18240, AT3G18250, AT3G18450, AT3G18460, AT3G18560, AT3G18580,
AT3G18600, AT3G18620, AT3G18760, AT3G18779, AT3G18790, AT3G18800, AT3G18815, AT3G18940, AT3G18950, AT3G19000, AT3G19010, AT3G19085, AT3G19300, AT3G19310, AT3G19320, AT3G19440, AT3G19530, AT3G19550, AT3G19690, AT3G19780, AT3G19790, AT3G19800, AT3G19810, AT3G19870, AT3G20150,
AT3G20160, AT3G20260, AT3G20270, AT3G20380, AT3G20430, AT3G20460, AT3G20510, AT3G20640, AT3G20710, AT3G20720, AT3G20730, AT3G21130, AT3G21140, AT3G21210, AT3G21470, AT3G21650, AT3G21781, AT3G21940, AT3G21980, AT3G22030, AT3G22060, AT3G22160, AT3G22250, AT3G22260, AT3G22275,
AT3G22290, AT3G22350, AT3G22410, AT3G22430, AT3G22510, AT3G22520, AT3G22600, AT3G22620, AT3G22845, AT3G22870, AT3G22920, AT3G23160, AT3G23171, AT3G23175, AT3G23200, AT3G23420, AT3G23570, AT3G23660, AT3G23690, AT3G24065, AT3G24190, AT3G24230, AT3G24332, AT3G24510, AT3G24518,
AT3G24600, AT3G24610, AT3G24640, AT3G24860, AT3G25030, AT3G25200, AT3G25233, AT3G25240, AT3G25260, AT3G25400, AT3G25490, AT3G25600, AT3G25840, AT3G25855, AT3G25880, AT3G25950, AT3G25990, AT3G26000, AT3G26010, AT3G26080, AT3G26115, AT3G26370, AT3G26380, AT3G26430, AT3G26445,
AT3G26670, AT3G26910, AT3G26930, AT3G26934, AT3G26950, AT3G27027, AT3G27090, AT3G27110, AT3G27150, AT3G27400, AT3G27416, AT3G27420, AT3G27520, AT3G27845, AT3G27910, AT3G27930, AT3G28040, AT3G28155, AT3G28190, AT3G28420, AT3G28480, AT3G28580, AT3G28650, AT3G28700, AT3G28790,
AT3G28840, AT3G28940, AT3G29000, AT3G29010, AT3G29033, AT3G29075, AT3G29240, AT3G29636, AT3G29680, AT3G29785, AT3G29830, AT3G29970, AT3G30200, AT3G33187, AT3G36659, AT3G41761, AT3G42970, AT3G43240, AT3G43402, AT3G43420, AT3G43829, AT3G43890, AT3G44060, AT3G44180, AT3G44280,
AT3G44326, AT3G44400, AT3G44510, AT3G44718, AT3G44783, AT3G44800, AT3G44805, AT3G44810, AT3G44950, AT3G44970, AT3G44980, AT3G45040, AT3G45050, AT3G45093, AT3G45245, AT3G45330, AT3G45390, AT3G45410, AT3G45420, AT3G45440, AT3G45460, AT3G45638, AT3G45660, AT3G45670, AT3G45690,
AT3G45790, AT3G45851, AT3G45910, AT3G46110, AT3G46140, AT3G46190, AT3G46270, AT3G46280, AT3G46310, AT3G46370, AT3G46420, AT3G46430, AT3G46540, AT3G46600, AT3G46616, AT3G46668, AT3G46680, AT3G46700, AT3G46730, AT3G46760, AT3G46840, AT3G46850, AT3G46950, AT3G46990, AT3G47000,
AT3G47090, AT3G47100, AT3G47110, AT3G47150, AT3G47250, AT3G47370, AT3G47510, AT3G47543, AT3G47550, AT3G47610, AT3G47670, AT3G47830, AT3G47910, AT3G47940, AT3G48070, AT3G48080, AT3G48115, AT3G48140, AT3G48180, AT3G48200, AT3G48205, AT3G48237, AT3G48240, AT3G48380, AT3G48400,
AT3G48420, AT3G48440, AT3G48570, AT3G48600, AT3G48640, AT3G48860, AT3G48900, AT3G49055, AT3G49100, AT3G49200, AT3G49370, AT3G49410, AT3G49550, AT3G49610, AT3G49640, AT3G50030, AT3G50130, AT3G50150, AT3G50160, AT3G50180, AT3G50190, AT3G50200, AT3G50270, AT3G50610, AT3G50640,
AT3G50650, AT3G50651, AT3G50751, AT3G50845, AT3G50860, AT3G50880, AT3G50925, AT3G50990, AT3G51000, AT3G51075, AT3G51130, AT3G51140, AT3G51210, AT3G51220, AT3G51265, AT3G51270, AT3G51330, AT3G51340, AT3G51350, AT3G51360, AT3G51450, AT3G51530, AT3G51540, AT3G51890, AT3G51940,
AT3G51980, AT3G52072, AT3G52105, AT3G52120, AT3G52170, AT3G52260, AT3G52330, AT3G52480, AT3G52520, AT3G52610, AT3G52700, AT3G52742, AT3G52748, AT3G53170, AT3G53270, AT3G53320, AT3G53380, AT3G53390, AT3G53430, AT3G53490, AT3G53600, AT3G53770, AT3G53775, AT3G53810, AT3G54270,
AT3G54290, AT3G54400, AT3G54460, AT3G54500, AT3G54520, AT3G54530, AT3G54680, AT3G54740, AT3G54780, AT3G54910, AT3G54940, AT3G54980, AT3G55160, AT3G55190, AT3G55410, AT3G55430, AT3G55470, AT3G55550, AT3G55605, AT3G55672, AT3G55677, AT3G55780, AT3G55790, AT3G55840, AT3G55920,
AT3G56050, AT3G56200, AT3G56310, AT3G56320, AT3G56330, AT3G56390, AT3G56408, AT3G56410, AT3G56460, AT3G56470, AT3G56610, AT3G56870, AT3G57280, AT3G57360, AT3G57400, AT3G57450, AT3G57460, AT3G57470, AT3G57480, AT3G57540, AT3G57620, AT3G57630, AT3G57640, AT3G57700, AT3G57730,
AT3G57750, AT3G57790, AT3G57800, AT3G57850, AT3G57910, AT3G57950, AT3G57960, AT3G58020, AT3G58110, AT3G58140, AT3G58250, AT3G58300, AT3G58330, AT3G58410, AT3G58520, AT3G58530, AT3G58600, AT3G58610, AT3G58720, AT3G58770, AT3G58860, AT3G58880, AT3G58890, AT3G58910, AT3G58920,
AT3G58940, AT3G59020, AT3G59070, AT3G59080, AT3G59110, AT3G59300, AT3G59310, AT3G59320, AT3G59470, AT3G59610, AT3G59620, AT3G59695, AT3G59730, AT3G59740, AT3G59750, AT3G59780, AT3G59800, AT3G59845, AT3G59880, AT3G59940, AT3G60110, AT3G60210, AT3G60290, AT3G60370, AT3G60440,
AT3G60470, AT3G60520, AT3G60540, AT3G60590, AT3G60670, AT3G60760, AT3G61010, AT3G61113, AT3G61118, AT3G61160, AT3G61270, AT3G61389, AT3G61390, AT3G61545, AT3G61550, AT3G61610, AT3G61660, AT3G61763, AT3G61770, AT3G61800, AT3G61810, AT3G61820, AT3G61825, AT3G61840, AT3G61898,
AT3G62000, AT3G62080, AT3G62190, AT3G62200, AT3G62220, AT3G62280, AT3G62285, AT3G62330, AT3G62450, AT3G62510, AT3G62730, AT3G62735, AT3G62780, AT3G62810, AT3G62840, AT3G62850, AT3G62860, AT3G62920, AT3G62960, AT3G62988, AT3G63050, AT3G63070, AT3G63360, AT3G66654, AT4G00005,
AT4G00200, AT4G00238, AT4G00350, AT4G00500, AT4G00520, AT4G00755, AT4G00810, AT4G00872, AT4G00893, AT4G00955, AT4G01090, AT4G01245, AT4G01270, AT4G01310, AT4G01516, AT4G01735, AT4G01740, AT4G01780, AT4G01860, AT4G01865, AT4G01870, AT4G01890, AT4G01897, AT4G01960, AT4G02140,
AT4G02210, AT4G02250, AT4G02405, AT4G02410, AT4G02420, AT4G02425, AT4G02465, AT4G02540, AT4G02650, AT4G02725, AT4G02733, AT4G02740, AT4G02820, AT4G03020, AT4G03165, AT4G03170, AT4G03230, AT4G03260, AT4G03285, AT4G03290, AT4G03340, AT4G03440, AT4G03443, AT4G03460, AT4G03470,
AT4G03480, AT4G03490, AT4G03500, AT4G03505, AT4G03827, AT4G03965, AT4G04090, AT4G04404, AT4G04480, AT4G04750, AT4G04925, AT4G05260, AT4G05310, AT4G05631, AT4G08250, AT4G08330, AT4G08360, AT4G08450, AT4G08555, AT4G08691, AT4G08730, AT4G08740, AT4G08850, AT4G09090, AT4G09110,
AT4G09120, AT4G09130, AT4G09190, AT4G09440, AT4G09500, AT4G09560, AT4G09731, AT4G09770, AT4G09775, AT4G09780, AT4G09784, AT4G09850, AT4G10050, AT4G10170, AT4G10220, AT4G10320, AT4G10450, AT4G10613, AT4G10630, AT4G10650, AT4G10720, AT4G11000, AT4G11170, AT4G11216, AT4G11270,
AT4G11300, AT4G11355, AT4G11390, AT4G11521, AT4G11540, AT4G11550, AT4G11630, AT4G11670, AT4G11680, AT4G11690, AT4G11790, AT4G11870, AT4G11876, AT4G11900, AT4G11940, AT4G11950, AT4G12060, AT4G12115, AT4G12280, AT4G12450, AT4G12735, AT4G12790, AT4G12840, AT4G12850, AT4G13010

Regulon: WRKY18 binding targets
Family: WRKY
Product: WRKY DNA-binding protein 18
GEO sample: GSM1925690
